GO term: ubiquinone biosynthesis complex
Species: Macaca mulatta
Database: Gene Ontology annotations
Description: A protein complex composed of enzymes and accessory factors of the ubiquinone (CoQ) biosynthesis pathway. In E. coli, the complex is composed of seven proteins: UbiE, F, G, H, I, J and K. In eukaryotes, the complex is located on the matrix face of the inner mitochondrial membrane and includes COQ3, COQ4, COQ5, COQ6, COQ7, COQ9.
Identifier: GO:0110142
Synonyms: complex Q; CoQ Biosynthetic Complex; CoQ metabolon; CoQ-synthome; Ubi complex
Parent terms: is a catalytic complex
Aspect: cellular component
Evidence codes: IEA electronic annotation

Genes annotated directly: part of, IEA (4):
- COQ3 (coenzyme Q3, methyltransferase)
- COQ4 (coenzyme Q4)
- COQ5 (coenzyme Q5, methyltransferase)
- COQ6 (coenzyme Q6, monooxygenase)
